Compound: DESFLURANE
Species: Homo sapiens
Database: DGIdb

Targets (30):
- ATP2C1 (ATPase secretory pathway Ca2+ transporting 1): TEND, TdgClinicalTrial
- ATP5F1D (ATP synthase F1 subunit delta): TEND, TdgClinicalTrial
- CACNA1S (calcium voltage-gated channel subunit alpha1 S): PharmGKB
- GABRA1 (gamma-aminobutyric acid type A receptor subunit alpha1): positive modulator; ChEMBL, TEND, TdgClinicalTrial
- GABRA2 (gamma-aminobutyric acid type A receptor subunit alpha2): positive modulator; ChEMBL
- GABRA3 (gamma-aminobutyric acid type A receptor subunit alpha3): positive modulator; ChEMBL
- GABRA4 (gamma-aminobutyric acid type A receptor subunit alpha4): positive modulator; ChEMBL
- GABRA5 (gamma-aminobutyric acid type A receptor subunit alpha5): positive modulator; ChEMBL
- GABRA6 (gamma-aminobutyric acid type A receptor subunit alpha6): positive modulator; ChEMBL
- GABRB1 (gamma-aminobutyric acid type A receptor subunit beta1): positive modulator; ChEMBL
- GABRB2 (gamma-aminobutyric acid type A receptor subunit beta2): positive modulator; ChEMBL
- GABRB3 (gamma-aminobutyric acid type A receptor subunit beta3): positive modulator; ChEMBL
- GABRD (gamma-aminobutyric acid type A receptor subunit delta): positive modulator; ChEMBL
- GABRE (gamma-aminobutyric acid type A receptor subunit epsilon): positive modulator; ChEMBL
- GABRG1 (gamma-aminobutyric acid type A receptor subunit gamma1): positive modulator; ChEMBL
- GABRG2 (gamma-aminobutyric acid type A receptor subunit gamma2): positive modulator; ChEMBL
- GABRG3 (gamma-aminobutyric acid type A receptor subunit gamma3): positive modulator; ChEMBL
- GABRP (gamma-aminobutyric acid type A receptor subunit pi): positive modulator; ChEMBL
- GABRQ (gamma-aminobutyric acid type A receptor subunit theta): positive modulator; ChEMBL
- GLRA1 (glycine receptor alpha 1): positive modulator; ChEMBL, TEND, TdgClinicalTrial
- GLRB (glycine receptor beta): positive modulator; ChEMBL
- GRIA1 (glutamate ionotropic receptor AMPA type subunit 1): TEND, TdgClinicalTrial
- KCNA1 (potassium voltage-gated channel subfamily A member 1): TEND, TdgClinicalTrial
- KCNK10 (potassium two pore domain channel subfamily K member 10): potentiator; ChEMBL
- KCNK18 (potassium two pore domain channel subfamily K member 18): potentiator; ChEMBL
- KCNK2 (potassium two pore domain channel subfamily K member 2): potentiator; ChEMBL
- KCNK3 (potassium two pore domain channel subfamily K member 3): potentiator; ChEMBL
- KCNK9 (potassium two pore domain channel subfamily K member 9): potentiator; ChEMBL
- MT-ND1 (mitochondrially encoded NADH dehydrogenase 1): TEND, TdgClinicalTrial
- RYR1 (ryanodine receptor 1): PharmGKB
